Elevated expression in Neutrophils (cell type (protein)) (part 2 of 2)
Homo sapiens, Human Protein Atlas

Genes, continued:
- LTB4R: (cell type enriched, 4108586.2 Intensity)
- LTF: (cell type enriched, 6268778890.5 Intensity)
- LYST: (group enriched, 16403376.6 Intensity)
- LYZ: (cell type enriched, 1294998499.2 Intensity)
- MAFG: (group enriched, 39342896.4 Intensity)
- MAML1: (cell type enhanced, 167519.3 Intensity)
- MANBA: (cell type enhanced, 1138817.3 Intensity)
- MAP2K3: (cell type enhanced, 7598434.5 Intensity)
- MAP3K2: (cell type enhanced, 880697.5 Intensity)
- MAP3K4: (cell type enriched, 139554568.1 Intensity)
- MAPK14: (cell type enhanced, 24173947.9 Intensity)
- MBD1: (cell type enhanced, 2954062.8 Intensity)
- MBD4: (group enriched, 8852158.6 Intensity)
- MBOAT1: (group enriched, 677782.3 Intensity)
- MBOAT2: (cell type enhanced, 8258993.8 Intensity)
- MCEMP1: (cell type enriched, 26203287.3 Intensity)
- MCM2: (group enriched, 30006882.3 Intensity)
- MCM3: (group enriched, 52774055.2 Intensity)
- MCM4: (group enriched, 47519810.5 Intensity)
- MCM5: (group enriched, 31616271.9 Intensity)
- MCM6: (group enriched, 46808529.3 Intensity)
- MCM7: (group enriched, 106603640.8 Intensity)
- MCTP2: (cell type enhanced, 1444833.8 Intensity)
- MCU: (cell type enhanced, 34204802.0 Intensity)
- MDC1: (cell type enhanced, 12484430.6 Intensity)
- MED13L: (cell type enriched, 927102.7 Intensity)
- MED8: (cell type enhanced, 1329309.1 Intensity)
- MEFV: (cell type enriched, 10632166.9 Intensity)
- MEGF9 (multiple EGF like domains 9): (group enriched, 257864.1 Intensity)
- METTL9: (cell type enhanced, 3517369.3 Intensity)
- MFSD1: (cell type enhanced, 3588444.8 Intensity)
- MGAM (maltase-glucoamylase): (group enriched, 112610646.9 Intensity)
- MGAT5 (alpha-1,6-mannosylglycoprotein 6-beta-N-acetylglucosaminyltransferase): (cell type enhanced, 327771.4 Intensity)
- MGST1 (microsomal glutathione S-transferase 1): (cell type enhanced, 9656343.5 Intensity)
- MICAL1: (cell type enhanced, 35475897.6 Intensity)
- MICU2: (cell type enhanced, 2501590.1 Intensity)
- MIDEAS: (cell type enhanced, 1627350.1 Intensity)
- MIER1: (cell type enhanced, 2378826.3 Intensity)
- MKI67: (group enriched, 20328908.8 Intensity)
- MMP25: (cell type enriched, 5197844.3 Intensity)
- MMP8: (cell type enriched, 390873271.2 Intensity)
- MMP9: (cell type enriched, 1121865621.3 Intensity)
- MMS22L: (cell type enhanced, 164856.0 Intensity)
- MNDA: (cell type enriched, 206817230.4 Intensity)
- MOB3A: (group enriched, 5928367.2 Intensity)
- MORC3: (group enriched, 6044840.8 Intensity)
- MPEG1: (group enriched, 1567571.3 Intensity)
- MPHOSPH8: (group enriched, 1872696.3 Intensity)
- MPO: (cell type enriched, 3178365350.9 Intensity)
- MS4A3: (cell type enriched, 2227274.4 Intensity)
- MSL1: (cell type enhanced, 322694.1 Intensity)
- MSL2: (cell type enhanced, 992473.6 Intensity)
- MTA2: (cell type enhanced, 28838288.1 Intensity)
- MTARC1: (cell type enhanced, 4614001.0 Intensity)
- MTCL1: (cell type enhanced, 3950438.8 Intensity)
- MTF1: (cell type enriched, 302402.2 Intensity)
- MTMR3: (cell type enhanced, 4708859.4 Intensity)
- MUS81: (cell type enriched, 646596.5 Intensity)
- MXD1: (cell type enriched, 75084.9 Intensity)
- MYD88: (cell type enhanced, 6036828.5 Intensity)
- MYH14: (cell type enriched, 2266032455.1 Intensity)
- MYO1E (myosin IE): (group enriched, 37874444.4 Intensity)
- MYO1F: (cell type enhanced, 72368157.1 Intensity)
- MYO1G: (group enriched, 92353576.9 Intensity)
- MZB1: (group enriched, 27841737.4 Intensity)
- NACA2: (cell type enriched, 41311.1 Intensity)
- NATD1: (cell type enhanced, 53350.7 Intensity)
- NBEAL2: (cell type enriched, 57919914.1 Intensity)
- NBR1: (cell type enhanced, 2276645.7 Intensity)
- NCAPD2: (group enriched, 2694394.0 Intensity)
- NCAPG: (group enriched, 1586646.7 Intensity)
- NCAPG2: (group enriched, 971113.0 Intensity)
- NCAPH: (group enriched, 5758546.5 Intensity)
- NCAPH2: (group enriched, 569129.9 Intensity)
- NCF2: (group enriched, 75534340.4 Intensity)
- NCF4 (neutrophil cytosolic factor 4): (group enriched, 82096418.9 Intensity)
- NCKAP1L (NCK associated protein 1 like): (group enriched, 11980046.9 Intensity)
- NCOA3: (cell type enhanced, 936264.0 Intensity)
- NDC80: (group enriched, 343738.1 Intensity)
- NDST2: (cell type enhanced, 507037.0 Intensity)
- NFAM1: (cell type enriched, 2369885.5 Intensity)
- NFATC3: (cell type enhanced, 660425.7 Intensity)
- NFE2: (cell type enriched, 1654045.2 Intensity)
- NFRKB: (cell type enhanced, 2759252.5 Intensity)
- NFYB: (cell type enhanced, 859134.3 Intensity)
- NLRC4: (cell type enriched, 73083454.8 Intensity)
- NLRC5: (group enriched, 467701.7 Intensity)
- NOL10: (cell type enhanced, 17123916.0 Intensity)
- NR2C2: (cell type enhanced, 5573439.8 Intensity)
- NRF1: (cell type enhanced, 12932399.1 Intensity)
- NRIP1: (cell type enhanced, 90990.5 Intensity)
- NRM: (cell type enhanced, 24458242.4 Intensity)
- NUF2: (group enriched, 986171.3 Intensity)
- NUSAP1 (nucleolar and spindle associated protein 1): (group enriched, 1580318.5 Intensity)
- NVL: (cell type enhanced, 1983851.8 Intensity)
- OLFM4: (cell type enriched, 315806144.3 Intensity)
- OLR1: (cell type enriched, 22230374.7 Intensity)
- ORC1: (group enriched, 32709.1 Intensity)
- ORM1: (cell type enhanced, 65280435.7 Intensity)
- OSCAR: (cell type enriched, 6376258.1 Intensity)
- OTULINL: (cell type enhanced, 18863559.8 Intensity)
- OXER1: (cell type enriched, 32499.6 Intensity)
- P2RX1: (cell type enriched, 202342.9 Intensity)
- P2RY13: (cell type enriched, 1430463.5 Intensity)
- PADI4: (cell type enriched, 119047080.2 Intensity)
- PAF1 (PAF1 component of Paf1/RNA polymerase II complex): (cell type enhanced, 7701446.3 Intensity)
- PAPOLG: (cell type enhanced, 639351.2 Intensity)
- PARP16: (group enriched, 347075.0 Intensity)
- PARVG: (cell type enhanced, 17122231.1 Intensity)
- PAXIP1: (cell type enhanced, 170930.8 Intensity)
- PEAK3: (cell type enriched, 7880090.7 Intensity)
- PEX16: (group enriched, 1559304.6 Intensity)
- PGLYRP1: (cell type enriched, 30686662.1 Intensity)
- PI15: (cell type enriched, 2036563.3 Intensity)
- PIAS1 (protein inhibitor of activated STAT 1): (cell type enhanced, 1070687.0 Intensity)
- PIGQ: (cell type enhanced, 1244374.0 Intensity)
- PIK3CG: (group enriched, 2633030.9 Intensity)
- PIK3R6: (group enriched, 546372.5 Intensity)
- PIP4P2: (group enriched, 13772000.3 Intensity)
- PKD2L1: (group enriched, 639554.1 Intensity)
- PLAUR: (cell type enriched, 3548862.2 Intensity)
- PLBD1 (phospholipase B domain containing 1): (group enriched, 74773894.3 Intensity)
- PLCB2: (group enriched, 2014989.3 Intensity)
- PLD1: (cell type enhanced, 19048598.7 Intensity)
- PLD4: (group enriched, 716191.7 Intensity)
- PLEK: (group enriched, 16606832.2 Intensity)
- PLIN1: (cell type enhanced, 5679919.5 Intensity)
- PLSCR1: (cell type enhanced, 11449965.5 Intensity)
- PLXNC1: (cell type enhanced, 3882647.5 Intensity)
- PML: (cell type enhanced, 135080313.7 Intensity)
- POGK: (cell type enhanced, 1280701.1 Intensity)
- POLA1: (cell type enhanced, 2892939.5 Intensity)
- POLA2: (group enriched, 498586.9 Intensity)
- POLE: (group enriched, 3382473.6 Intensity)
- POLE3: (cell type enhanced, 6461369.4 Intensity)
- POLI: (cell type enhanced, 1298367.3 Intensity)
- POMP: (cell type enhanced, 807402.6 Intensity)
- PPBP: (cell type enhanced, 107528282.5 Intensity)
- PPM1M: (cell type enhanced, 233660.6 Intensity)
- PPP1R15A: (cell type enriched, 461000.1 Intensity)
- PPP1R18: (group enriched, 9581571.9 Intensity)
- PPP1R3D: (cell type enriched, 1610305.3 Intensity)
- PRCP: (cell type enhanced, 28078507.5 Intensity)
- PRDM10: (group enriched, 339015.1 Intensity)
- PREX1: (cell type enhanced, 25578782.0 Intensity)
- PRG2: (cell type enriched, 129372394.1 Intensity)
- PRG3: (cell type enriched, 3450229.5 Intensity)
- PRIM1: (group enriched, 1097945.7 Intensity)
- PRKD2: (cell type enhanced, 8218343.9 Intensity)
- PRMT2IP: (group enriched, 118535.2 Intensity)
- PRPF18: (cell type enhanced, 687919.8 Intensity)
- PRR14L (proline rich 14 like): (cell type enriched, 3208722.0 Intensity)
- PRTN3: (cell type enriched, 2207513786.4 Intensity)
- PSD4: (cell type enhanced, 4024250.4 Intensity)
- PSG8: (cell type enriched, 27907.3 Intensity)
- PSTPIP1: (group enriched, 4303946.7 Intensity)
- PSTPIP2 (proline-serine-threonine phosphatase interacting protein 2): (cell type enhanced, 1324628.8 Intensity)
- PTDSS1: (cell type enhanced, 10379137.4 Intensity)
- PTMA: (cell type enhanced, 1646115.5 Intensity)
- PTPN18: (cell type enriched, 359507.3 Intensity)
- PTPN22: (cell type enriched, 2688446.5 Intensity)
- PTPRC: (group enriched, 77064611.2 Intensity)
- PTPRJ: (cell type enriched, 65162321.3 Intensity)
- PTX3: (cell type enriched, 98885686.6 Intensity)
- PWWP2A: (cell type enhanced, 1332237.1 Intensity)
- QSOX1: (cell type enriched, 52659493.1 Intensity)
- R3HCC1L: (group enriched, 214269.4 Intensity)
- RAB27A: (cell type enriched, 72434231.2 Intensity)
- RAB31: (group enriched, 14053947.6 Intensity)
- RAB32 (RAB32, member RAS oncogene family): (cell type enhanced, 21336671.4 Intensity)
- RAB33B: (cell type enhanced, 10875349.0 Intensity)
- RAB37: (cell type enhanced, 1085214.3 Intensity)
- RAB44: (cell type enriched, 32503891.8 Intensity)
- RAD21: (cell type enhanced, 9353749.6 Intensity)
- RAD51C: (cell type enhanced, 42306.6 Intensity)
- RAD54L2: (cell type enhanced, 4023142.4 Intensity)
- RAP2B: (cell type enhanced, 15955070.6 Intensity)
- RASAL3 (RAS protein activator like 3): (cell type enhanced, 27964741.5 Intensity)
- RASGRP2: (group enriched, 16082595.1 Intensity)
- RASGRP4: (cell type enriched, 15122790.0 Intensity)
- RASL12: (group enriched, 1492113.2 Intensity)
- RASSF2 (Ras association domain family member 2): (group enriched, 8589835.5 Intensity)
- RBM23 (RNA binding motif protein 23): (cell type enhanced, 59071.9 Intensity)
- RBM38 (RNA binding motif protein 38): (group enriched, 1606650.5 Intensity)
- RCOR1: (cell type enriched, 1939823.8 Intensity)
- RELT: (group enriched, 12361.3 Intensity)
- RETN: (cell type enriched, 123598319.8 Intensity)
- RFC1: (cell type enhanced, 3139201.3 Intensity)
- RFC3: (cell type enhanced, 4733455.3 Intensity)
- RFC4: (cell type enhanced, 29276488.9 Intensity)
- RFT1: (cell type enhanced, 3889897.9 Intensity)
- RFXAP: (cell type enhanced, 2391652.7 Intensity)
- RGPD8 (RANBP2 like and GRIP domain containing 8): (cell type enhanced, 263468.4 Intensity)
- RGS14: (cell type enhanced, 3432792.8 Intensity)
- RGS18 (regulator of G protein signaling 18): (cell type enriched, 1463329.6 Intensity)
- RGS19: (group enriched, 1928311.3 Intensity)
- RIPK3: (cell type enhanced, 1159802.1 Intensity)
- RNASE2: (cell type enriched, 63525980.5 Intensity)
- RNASE3: (cell type enriched, 334506048.7 Intensity)
- RNASEH2B: (group enriched, 2047275.6 Intensity)
- RNASET2: (cell type enhanced, 12436519.1 Intensity)
- RNF40 (ring finger protein 40): (cell type enhanced, 10076406.4 Intensity)
- RNGTT: (cell type enhanced, 2211199.5 Intensity)
- RPN2: (group enriched, 189769923.8 Intensity)
- RRM2: (group enriched, 1684554.5 Intensity)
- RSBN1: (cell type enhanced, 1317097.0 Intensity)
- RTF2: (cell type enhanced, 8882813.9 Intensity)
- RUNX1: (cell type enriched, 3814655.9 Intensity)
- RUNX2: (cell type enhanced, 98345.7 Intensity)
- S100A12: (cell type enriched, 81196131.5 Intensity)
- S100A8 (S100 calcium binding protein A8): (cell type enriched, 1170046987.3 Intensity)
- S100A9: (cell type enriched, 397984403.3 Intensity)
- S100P: (cell type enriched, 82312258.2 Intensity)
- S1PR4: (cell type enriched, 1717500.6 Intensity)
- SAMSN1: (group enriched, 1717619.3 Intensity)
- SASH3: (group enriched, 937390.9 Intensity)
- SBNO2: (cell type enriched, 22462.4 Intensity)
- SCGB1D2: (cell type enhanced, 1527000.5 Intensity)
- SDCBP: (cell type enhanced, 13906182.5 Intensity)
- SELL: (cell type enriched, 2062824.2 Intensity)
- SELP: (cell type enriched, 21509.1 Intensity)
- SEMA4A: (cell type enriched, 3378348.3 Intensity)
- SERPINB1 (serpin family B member 1): (cell type enhanced, 496799006.8 Intensity)
- SERPINB10: (cell type enriched, 21250307.0 Intensity)
- SETD1B: (cell type enhanced, 1451442.5 Intensity)
- SGF29: (cell type enriched, 1627983.6 Intensity)
- SH3BP5L: (cell type enriched, 2423704.9 Intensity)
- SHKBP1: (cell type enhanced, 773711.1 Intensity)
- SHROOM3: (cell type enhanced, 3534613.4 Intensity)
- SIGLEC14: (cell type enriched, 85488.9 Intensity)
- SIGLEC5: (cell type enriched, 19519136.7 Intensity)
- SIGLEC9: (cell type enhanced, 326719.0 Intensity)
- SIRPB1: (cell type enriched, 27490969.4 Intensity)
- SIRPB2 (signal regulatory protein beta 2): (cell type enriched, 131038.8 Intensity)
- SKAP2: (group enriched, 15381780.9 Intensity)
- SLA: (group enriched, 698086.5 Intensity)
- SLC15A4: (group enriched, 1013898.6 Intensity)
- SLC16A3: (group enriched, 3296879.9 Intensity)
- SLC25A17: (cell type enriched, 6170181.2 Intensity)
- SLC25A37: (cell type enhanced, 208875.3 Intensity)
- SLC25A40: (cell type enhanced, 3133694.1 Intensity)
- SLC2A3: (group enriched, 42622829.0 Intensity)
- SLC30A6: (cell type enriched, 3749560.0 Intensity)
- SLC36A1: (group enriched, 223685.1 Intensity)
- SLC38A7: (group enriched, 3046649.6 Intensity)
- SLC39A11: (cell type enhanced, 2754578.6 Intensity)
- SLC67A2: (group enriched, 345885.3 Intensity)
- SLC75A1: (cell type enhanced, 41297666.4 Intensity)
- SMARCD2: (cell type enhanced, 20842358.7 Intensity)
- SMC2: (group enriched, 21170936.1 Intensity)
- SMC4: (group enriched, 17073811.2 Intensity)
- SMCHD1 (structural maintenance of chromosomes flexible hinge domain containing 1): (cell type enhanced, 96238984.6 Intensity)
- SMCO3: (group enriched, 767823.0 Intensity)
- SMG6: (cell type enhanced, 1004995.4 Intensity)
- SNX10: (group enriched, 1041405.4 Intensity)
- SNX20: (group enriched, 117769.0 Intensity)
- SOWAHD: (group enriched, 1315196.0 Intensity)
- SP1 (Sp1 transcription factor): (cell type enhanced, 2017246.1 Intensity)
- SPARC: (group enriched, 795285.2 Intensity)
- SPC24: (group enriched, 2975971.8 Intensity)
- SPG11 (SPG11 vesicle trafficking associated, spatacsin): (cell type enhanced, 11172934.3 Intensity)
- SPG21: (cell type enhanced, 5866364.3 Intensity)
- SPI1: (cell type enriched, 25835384.4 Intensity)
- SPNS3: (cell type enriched, 4223549.7 Intensity)
- SSH2: (cell type enhanced, 633428.2 Intensity)
- STAG2: (cell type enhanced, 22112341.7 Intensity)
- STAT5A: (cell type enhanced, 49848890.8 Intensity)
- STING1: (cell type enhanced, 41372161.8 Intensity)
- STK38: (cell type enhanced, 11685153.1 Intensity)
- STK4: (group enriched, 14425216.0 Intensity)
- STOM: (cell type enriched, 655442490.5 Intensity)
- SUCNR1 (succinate receptor 1): (group enriched, 256061.1 Intensity)
- SUMF1: (cell type enhanced, 1434919.0 Intensity)
- SUN2: (cell type enhanced, 121853594.8 Intensity)
- SUSD3: (cell type enriched, 448918.3 Intensity)
- SUSD6: (group enriched, 13196.2 Intensity)
- SUZ12: (cell type enhanced, 964765.3 Intensity)
- SYK: (cell type enhanced, 78318757.6 Intensity)
- SYTL1: (cell type enhanced, 20226046.7 Intensity)
- SYTL3: (group enriched, 1389250.6 Intensity)
- TACC3: (group enriched, 387597.7 Intensity)
- TADA2B: (cell type enhanced, 396009.0 Intensity)
- TADA3: (cell type enhanced, 378415.1 Intensity)
- TAF1: (cell type enhanced, 229069.8 Intensity)
- TAF13: (group enriched, 782554.0 Intensity)
- TAF2: (cell type enhanced, 2919161.1 Intensity)
- TAF5 (TATA-box binding protein associated factor 5): (cell type enhanced, 1334090.2 Intensity)
- TAF6L: (group enriched, 2029713.8 Intensity)
- TAF9: (cell type enhanced, 922636.1 Intensity)
- TAP1: (group enriched, 10982188.2 Intensity)
- TARM1: (cell type enriched, 565684.3 Intensity)
- TBC1D10C: (group enriched, 17241979.1 Intensity)
- TBC1D2B: (cell type enhanced, 8530695.5 Intensity)
- TBXAS1: (cell type enhanced, 13486146.9 Intensity)
- TCIRG1: (group enriched, 113819780.0 Intensity)
- TCN1: (cell type enriched, 13151129.4 Intensity)
- TENT2: (cell type enhanced, 700445.6 Intensity)
- TET2: (cell type enriched, 23761.6 Intensity)
- TFDP1: (cell type enhanced, 419487.0 Intensity)
- TGFBR1: (cell type enhanced, 2106603.6 Intensity)
- THAP12: (cell type enhanced, 1339067.1 Intensity)
- THEMIS2 (thymocyte selection associated family member 2): (group enriched, 33988790.2 Intensity)
- THOC7: (cell type enhanced, 34927165.6 Intensity)
- TIMELESS: (group enriched, 1570948.4 Intensity)
- TIMP2: (cell type enhanced, 1783436.5 Intensity)
- TIPE2: (cell type enhanced, 8536569.8 Intensity)
- TKTL2: (group enriched, 16394102.5 Intensity)
- TLR1: (group enriched, 610932.8 Intensity)
- TLR2: (group enriched, 4600144.0 Intensity)
- TLR8: (group enriched, 1835670.0 Intensity)
- TM6SF1: (cell type enhanced, 1818640.6 Intensity)
- TM7SF3: (cell type enhanced, 761438.5 Intensity)
- TMC6 (transmembrane channel like 6): (cell type enhanced, 1073879.1 Intensity)
- TMC8: (cell type enriched, 1640190.4 Intensity)
- TMEM131L (transmembrane 131 like): (cell type enhanced, 226358.0 Intensity)
- TMEM179B: (cell type enhanced, 1899739.5 Intensity)
- TMEM35B: (group enriched, 80390251.1 Intensity)
- TMEM38B: (cell type enhanced, 974025.9 Intensity)
- TMEM63A: (cell type enhanced, 9702049.3 Intensity)
- TMUB2: (cell type enhanced, 509407.9 Intensity)
- TNFSF13: (cell type enhanced, 12808762.6 Intensity)
- TOGARAM2: (cell type enhanced, 9497627.8 Intensity)
- TONSL: (cell type enhanced, 1396684.2 Intensity)
- TOP2A: (cell type enhanced, 9806256.7 Intensity)
- TOP2B (DNA topoisomerase II beta): (cell type enhanced, 146374678.7 Intensity)
- TOR1A: (cell type enhanced, 22283297.8 Intensity)
- TOR1AIP1: (cell type enhanced, 140489942.6 Intensity)
- TOR2A: (cell type enhanced, 244041.6 Intensity)
- TOR4A (torsin family 4 member A): (cell type enhanced, 12735263.6 Intensity)
- TRAF2 (TNF receptor associated factor 2): (group enriched, 3482526.7 Intensity)
- TRAF3IP3: (group enriched, 11850581.7 Intensity)
- TRAF6 (TNF receptor associated factor 6): (cell type enhanced, 1160619.8 Intensity)
- TRAFD1: (cell type enhanced, 4869439.3 Intensity)
- TRIP13: (group enriched, 2862359.5 Intensity)
- TRPM2: (cell type enhanced, 409717.6 Intensity)
- TSPAN14: (cell type enhanced, 1874878.5 Intensity)
- TSPAN3: (group enriched, 5332627.3 Intensity)
- TSPO: (cell type enhanced, 30027605.0 Intensity)
- TSPYL1: (group enriched, 5652722.4 Intensity)
- TUBB1: (cell type enhanced, 3053293.3 Intensity)
- TYROBP: (group enriched, 1121091.8 Intensity)
- U2AF1: (cell type enhanced, 38657222.5 Intensity)
- UBE2A: (group enriched, 150919.4 Intensity)
- UBN1: (cell type enhanced, 123651.3 Intensity)
- UNC13D: (cell type enriched, 85046463.1 Intensity)
- URB2: (cell type enriched, 42680118.9 Intensity)
- VAV1: (group enriched, 47299643.5 Intensity)
- VCAM1 (vascular cell adhesion molecule 1): (cell type enhanced, 5219604.1 Intensity)
- VNN1 (vanin 1): (cell type enhanced, 18185851.9 Intensity)
- VNN2: (cell type enriched, 69412552.3 Intensity)
- VPS54: (cell type enhanced, 317655.1 Intensity)
- VRK1: (cell type enhanced, 27520952.9 Intensity)
- VSTM1: (cell type enriched, 1931919.8 Intensity)
- WAPL: (cell type enhanced, 6198270.3 Intensity)
- WDR76: (group enriched, 551140.0 Intensity)
- ZACN: (cell type enriched, 21642.1 Intensity)
- ZBTB35: (group enriched, 224661.0 Intensity)
- ZBTB37: (cell type enriched, 190385.7 Intensity)
- ZBTB7B: (group enriched, 1260743.8 Intensity)
- ZC3H11A: (cell type enhanced, 11888219.6 Intensity)
- ZC3H7B: (cell type enhanced, 3774829.6 Intensity)
- ZFP92: (group enriched, 619914.5 Intensity)
- ZFYVE27: (cell type enhanced, 224786.7 Intensity)
- ZIC2: (cell type enriched, 227554.7 Intensity)
- ZNF106: (group enriched, 171947.6 Intensity)
- ZNF143: (group enriched, 1054293.7 Intensity)
- ZNF217: (group enriched, 518700.7 Intensity)
- ZNF22: (group enriched, 855776.9 Intensity)
- ZNF24: (cell type enhanced, 1444890.4 Intensity)
- ZNF281: (group enriched, 2347561.0 Intensity)
- ZNF384: (cell type enhanced, 658423.0 Intensity)
- ZNF407: (cell type enhanced, 400449.2 Intensity)
- ZNF516: (group enriched, 272134.0 Intensity)
- ZNF687: (cell type enhanced, 1571450.8 Intensity)
- ZNF865: (group enriched, 140947.0 Intensity)
- ZNRF2: (cell type enhanced, 7972556.4 Intensity)
- ZRANB3: (group enriched, 672528.4 Intensity)
